# SMAD domain, Dwarfin-type

Organism: Homo sapiens
Source: Harmonizome dataset InterPro Predicted Protein Domain Annotations
Set type: protein domain
Association: protein-protein domain associations by sequence similarity to domain signatures
Measurement: association by computational motif search

Genes (8):
- SMAD1 (SMAD family member 1)
- SMAD2 (SMAD family member 2)
- SMAD3 (SMAD family member 3)
- SMAD4 (SMAD family member 4)
- SMAD5 (SMAD family member 5)
- SMAD6 (SMAD family member 6)
- SMAD7 (SMAD family member 7)
- SMAD9 (SMAD family member 9)

Link: https://www.ebi.ac.uk/interpro/entry/IPR001132
